# ONECUT1 (one cut homeobox 1)

Organism: Homo sapiens
Source: ChEA3 tissue library, all tissues
Content: genes co-expressed with the factor in samples of this tissue

Co-expressed genes (300):
GLTPD2, PRODH2, UGT1A9, HNF1A, GAL3ST1, CYP3A7, SLC38A3, ABCG8, AGXT2, TMEM82, ENTPD2, GJB1, DEFB1, ANGPTL8, HPN, MST1, TUBB2B, CDH16, ATF5, AGXT, AGT, ALDH4A1, SETD5, SLC13A2, G6PC1,
AC079753.4, SLC51A, GLYCTK, DCC, PCSK6, NIPSNAP1, PAH, SLC51B, CPB2, PROC, FGL1, HYAL1, F7, C3, CYP4A11, GPT, SERPINA1, CEBPA, ABCC6, ERICH4, PIPOX, F2, GOLT1A, SDS, TM4SF5,
ONECUT2, HKDC1, TXNDC12, NPC1L1, PROX1, SLC22A7, ALB, RP11-684B2.3, VTN, APOC4-APOC2, C8G, UGT1A1, SEMA4G, ASGR1, APOC3, ABCB11, APOA5, MAT1A, SLC22A9, ARSL, SERPINF2, SLC26A1, F12, NR0B2, FGA,
INA, PKLR, ACY1, HNF4A, ITIH1, GNG3, OAF, TST, TUBB3, DLGAP3, KLC1, HABP2, PLG, DPYS, POR, ASGR2, DOLPP1, BAIAP2L2, RBP4, HAO1, C2orf72, PC, SARDH, ITIH3, TARM1,
NRN1, APOC2, KIF5C, UNCX, PCBP4, FGB, MAB21L4, REEP6, GGT1, AGMAT, ANG, RP13-279N23.2, CRMP1, LHX5, HMGCS2, F11, HGD, KDM1A, TMPRSS6, KNG1, AMBP, ABCG5, TUBA1A, MLLT11, AC009014.3,
ISLR2, GSG1L, FTCD, STMN2, SLC39A5, ASL, CPN2, CES2, MAP6, FABP1, AC208162.1, AC225828.1, AC254847.1, VAT1, LIPC, FAM169BP, TRIM15, A1CF, GC, BHMT, CELF3, PPIAL4G, MFSD2A, TMEM198, SERPINA4,
UGT3A1, CYP3A5, F5, UPK3A, MAP1B, PCDH9, CYP4A22, ITIH2, FGFR4, APOM, FAM9A, ACSM2B, ITIH4, C5, MYT1, TPBGL, NR1H4, DNAJC22, SLC28A1, BAAT, SELENOP, SLC13A5, SERPIND1, SLC17A6, SLC16A13,
SEC16B, INHBE, GRM2, EFHC1, PGLYRP2, NEFM, MYORG, FNDC5, A1BG, DIO1, EXOC3L4, STMN4, ETNK2, RSPO3, CA9, RBM4, HGFAC, GAL3ST4, FGG, C2, ACSM2A, HRG, C8A, AC079248.1, CH507-396I9.7,
LEMD1, ETFB, ONECUT3, APOC1, APOH, TDO2, ARL10, FGF13, SAA1, CFHR5, FMO5, ABCC2, SHC2, B3GNT3, LGALS2, TF, GPRC5C, APOA2, TCEAL7, IL22RA1, RTP1, NEFMP1, BTBD19, SERPINA6, CYP2B6,
ZFHX4, EFNA2, RP11-123N4.4, SERPINA3, ELAVL4, CYP2D6, GNG8, GPC2, SHISAL2A, IGFBPL1, DDT, CYB5A, AFM, RBP1, SLC17A4, HSD17B2, AC007325.2, INHBC, NREP, XPR1, C8B, PIPSL, CMIP, SERPINC1, CACFD1,
PGAP4, CYP2C8, TAT, NELFE, ABAT, SLC23A1, MLXIPL, AMDHD1, XKR4, ORM1, GPR153, RPS6KL1, MST1P2, CNGB1, SLC67A1, SLC27A5, CFB, MTND4P20, EDC3, HPD, ZAN, PRR36, MBL2, IGF2, MST1L,
CFHR3, SLIT1, ANKFN1, SLC2A2, SRRM4, RP11-191H23.1, ABCB4, RAB42, HSDL1, TFR2, MPST, TMEM141, ANXA13, CCDC184, SLC34A3, C4A, C4B_2, ANGPTL3, RNF5, GCKR, RUNDC3B, STARD10, TMEM200C, KHK, TRH
